Organism: Sus scrofa
Source: Gene Ontology annotations
Aspect: molecular function
Evidence codes: IEA electronic annotation

Genes annotated directly (2):
- ABCC8 (ATP binding cassette subfamily C member 8): enables, IEA
- ABCC9 (ATP binding cassette subfamily C member 9): enables, IEA

GO term: sulfonylurea receptor activity
Combining with sulfonylurea, and transmitting the signal from one side of the membrane to the other to initiate a change in cell activity.
Identifier: GO:0008281
Synonyms: sulphonylurea receptor activity
Parent terms: is a transmembrane signaling receptor activity
